Transcription factor: SP1 (Sp1 transcription factor)
Species: Homo sapiens
Database: ChEA3 tissue library, heart
Content: genes co-expressed with the factor in samples of this tissue

Co-expressed genes (300):
NUP153, BAZ1B, ATP6V0A2, CTCF, NUP155, SENP1, HEATR6, CASP2, NEMP1, ZSCAN25, ARID2, RBM12, BRAP, RNF38, RAD54L2, ZNF134, MED1, MCM8, ZNF318, ZBTB39, TJP1, ZNF532, ZNF35, SETD2, CBX5,
QSER1, PRPF8, CHD8, CTNND1, ARHGAP32, ZNF207, SYNRG, POLE, CNOT1, CSNK2A2, REST, CRKL, SIN3A, POGK, TET3, ZNF473, TTI1, CIT, RPRD2, RFWD3, PRIM1, PBX1, MSL2, NUP214, HTT,
SMC1A, CSE1L, ZNF623, BRPF3, TOPBP1, PAXIP1, MPHOSPH9, RNF34, TLK2, NUP50, TTC17, ZNF85, PCDH7, SFPQ, RFC5, CPAP, SIMC1, SAP130, NOL9, ZNF592, DCLRE1B, ZBTB34, KDM6A, URB2, ZNF93,
DDX55, KIAA0753, DDX18, SLC35B4, RBL1, UTP20, ATXN2, USP42, ZNF708, CPSF6, ZCCHC14, EIF4G2, DRC2, TCF20, ZNF660, VN1R81P, JADE3, GATAD2B, NUCLEOLINP1, BTF3L4, SLX4IP, CKAP5, NCBP3, ZNF43, SKA1,
SUDS3, HIVEP1, POLR3B, SGPL1, MED13L, POLR3C, TNKS, STOX1, SMC3, KANSL2, NIPBL, FIRRM, LRIG3, ZNF124, FAM193A, EZH2, ZNF92, LIN54, CCDC77, PHF12, GINS1, RFC3, ZNF195, PHACTR4, POLR2D,
PSTK, FAM234B, ZNF587, ZSWIM6, ZNF714, RP11-175P13.3, MAK, DTL, XPO7, MTOR, SCAF4, CEP95, CCNJ, RP11-598P20.3, RRM2, HMGXB4, ETV3, KMT2D, GLI3, JAG1, EP400, CELF1, FUBP1, MASP2, CTTNBP2,
THRAP3, NCOA6, DICER1, RCOR1, STIL, PPP1R10, RNFT2, CAPRIN1, RBBP8, ZNF236, BRIP1, CHAMP1, LSM12P1, SENP5, MEX3C, DDIAS, ZNF852, CSRNP2, SECISBP2, LARP1, NUP160, ZNF571, PRRC2C, CSPP1, POLD3,
SPIN1, KIF18A, WDR20, MCM10, AGO1, USP7, FBXO5, FOXJ3, NUP98, DDX52, ZSCAN29, KANSL1, ALG8, IPO9, ZSCAN22, HASPIN, NUP188, MED17, SRSF2, ARHGAP19, SNX5, MDM4, TPM3P9, RPL6, LYPD6,
CREB3L2, SRSF3, NFYA, NRP2, MIS12, ZKSCAN2, U2SURP, AFF2, GEN1, KIF23, ANKRD61, SLC16A9, PIK3C2B, WAPL, KLF3P1, SLC38A1, XRCC5, ANKRD17, NR2C1, ICE1, TTC28, SMARCAD1, DMTF1, BMPER, OTUD3,
MID1, ARID1A, RBM26, MRTFB, HUWE1, LARS1, ACACA, H2AC16, ZNF445, BNIP3P27, E2F8, MYOCD, MED12, AMER1, C4orf46, MAPK1IP1L, ZNF644, RAD51AP1, SUV39H2, PSPC1, LSM14A, ABI2, SEC24B, MASTL, EPC2,
ASF1A, KIF24, RP11-501C14.7, RBSN, ANAPC1, ZSCAN9, S100PBP, TNRC6C, DCDC2B, PRR14L, ZNF606, CAMSAP1, EMSY, PUM1, KIF4A, GPATCH8, BTBD18, ZNF516, TIAM2, MLLT10, STK35, LUC7L, BCL9, DDX17, ZGRF1,
PWWP2A, CCNT2, ZIK1, GRK3, FGD6, POM121C, RACGAP1, WDR35, LRP6, ZNF746, BPNT2, EXOSC10, GPR19, NOS1AP, RFX7, CTD-2010I16.1, VEZT, PROM1, ZNF280B, CHEK1, USP51, ZSCAN12, LGR4, CDC6, KDM3B
